InterPro Predicted Protein Domain Annotations
Organism: Homo sapiens
Source: Harmonizome
Protein domains predicted for gene products based on sequence similarity to known domain signatures

NADK, NADK2 (Inorganic polyphosphate/ATP-NAD kinase, domain 1)
CYP2F1 (Cytochrome P450, CYP2 family)
POLH, POLI, POLK, REV1 (DNA-repair protein, UmuC-like)
STRN, STRN3, STRN4 (Striatin, N-terminal)
RGS9BP (Regulator of G-protein signalling 9-binding protein)
NFIA, NFIB, NFIC, NFIX (CTF transcription factor/nuclear factor 1)
GJA1 (Gap junction alpha-1 protein (Cx43), C-terminal)
RPS4X, RPS4Y1, RPS4Y2 (Ribosomal protein S4e, central region)
MRPL40 (Ribosomal protein L28/L40, mitochondrial)
POLR1E (RNA polymerase I associated factor, A49-like)
SSRP1 (Structure-specific recognition protein)
HMBS (Porphobilinogen deaminase, N-terminal)
PEX5L (PEX5-related)
IMPACT (Impact family)
TEX13A, TEX13B (Testis-expressed sequence 13 protein family)
BOP1 (BOP1, N-terminal domain)
TNFRSF13C (Tumour necrosis factor receptor 13C, TALL-1 binding domain)
GABRG2 (Gamma-aminobutyric-acid A receptor, gamma 2 subunit)
MTR, MMUT (Cobalamin (vitamin B12)-binding domain)
SLC26A9 (Solute carrier family 26 member 9)
NADK, NADK2 (ATP-NAD kinase, PpnK-type, all-beta)
APOB (Vitellinogen, open beta-sheet, subdomain 2)
API5 (Apoptosis inhibitory 5)
NCAPD3 (Condensin-2 complex subunit D3)
PRR7, WBP1, WBP1L (Uncharacterised protein family WW domain-binding protein 1)
HPS3 (Hermansky-Pudlak syndrome 3 protein, N-terminal domain)
EAF1, EAF2 (Transcription elognation factor Eaf, N-terminal)
ACO1, ACO2, IREB2 (Aconitase/3-isopropylmalate dehydratase large subunit, alpha/beta/alpha, subdomain 2)
CAMLG (Calcium signal-modulating cyclophilin ligand)
ITGB3 (Integrin beta-3 subunit)
